Organism: Homo sapiens
Source: Harmonizome dataset HMDB Metabolites of Enzymes
Set type: metabolite
Association: protein-metabolite associations by manual literature curation
Measurement: association by literature curation

Genes (34):
- LIPG (lipase G, endothelial type)
- CPT2 (carnitine palmitoyltransferase 2)
- MOGAT1 (monoacylglycerol O-acyltransferase 1)
- LIPE (lipase E, hormone sensitive type)
- LIPA (lipase A, lysosomal acid type)
- PNLIPRP2 (pancreatic lipase related protein 2 (gene/pseudogene))
- CD36 (CD36 molecule (CD36 blood group))
- APOC3 (apolipoprotein C3)
- APOA4 (apolipoprotein A4)
- PNPLA3 (patatin like domain 3, 1-acylglycerol-3-phosphate O-acyltransferase)
- MOGAT3 (monoacylglycerol O-acyltransferase 3)
- PNPLA4 (patatin like domain 4, phospholipase and triacylglycerol lipase)
- APOA1 (apolipoprotein A1)
- P4HB (prolyl 4-hydroxylase subunit beta)
- LPL (lipoprotein lipase)
- MGLL (monoglyceride lipase)
- CETP (cholesteryl ester transfer protein)
- APOE (apolipoprotein E)
- SLC27A1 (solute carrier family 27 member 1)
- MOGAT2 (monoacylglycerol O-acyltransferase 2)
- CES1 (carboxylesterase 1)
- DGAT1 (diacylglycerol O-acyltransferase 1)
- PLB1 (phospholipase B1)
- CPT1A (carnitine palmitoyltransferase 1A)
- LIPF (lipase F, gastric type)
- MTTP (microsomal triglyceride transfer protein)
- CEL (carboxyl ester lipase)
- DGAT2 (diacylglycerol O-acyltransferase 2)
- PNLIP (pancreatic lipase)
- APOA5 (apolipoprotein A5)
- APOB (apolipoprotein B)
- PNLIPRP1 (pancreatic lipase related protein 1)
- CPT1B (carnitine palmitoyltransferase 1B)
- LIPC (lipase C, hepatic type)

Set: TG(22:4(7Z,10Z,13Z,16Z)/22:2(13Z,16Z)/20:5(5Z,8Z,11Z,14Z,17Z))
Link: http://www.hmdb.ca/metabolites/HMDB54825
